Organism: Homo sapiens
Source: Enrichr library Rummagene kinases
Set type: gene sets mined from supplementary tables of open-access papers
Resource: https://rummagene.com/

Genes (103):
- ACAN (aggrecan)
- ACTG2 (actin gamma 2, smooth muscle)
- ACVR2A (activin A receptor type 2A)
- AGFG2 (ArfGAP with FG repeats 2)
- ANO4 (anoctamin 4)
- APOL1 (apolipoprotein L1)
- APOL2 (apolipoprotein L2)
- AR (androgen receptor)
- ASGR1 (asialoglycoprotein receptor 1)
- AVPR1A (arginine vasopressin receptor 1A)
- BMI1 (BMI1 proto-oncogene, polycomb ring finger)
- C7 (complement C7)
- CD1D (CD1d molecule)
- CD38 (CD38 molecule)
- CEP290 (centrosomal protein 290)
- CERS4 (ceramide synthase 4)
- CLEC3B (C-type lectin domain family 3 member B)
- COL7A1 (collagen type VII alpha 1 chain)
- COMMD3-BMI1 (COMMD3-BMI1 readthrough)
- CYP19A1 (cytochrome P450 family 19 subfamily A member 1)
- CYP7B1 (cytochrome P450 family 7 subfamily B member 1)
- DAB1 (DAB adaptor protein 1)
- DUSP2 (dual specificity phosphatase 2)
- DYNC1I1 (dynein cytoplasmic 1 intermediate chain 1)
- EEF1A2 (eukaryotic translation elongation factor 1 alpha 2)
- EFS (embryonal Fyn-associated substrate)
- ENPP4 (ectonucleotide pyrophosphatase/phosphodiesterase 4)
- ENPP5 (ectonucleotide pyrophosphatase/phosphodiesterase family member 5)
- ETS2 (ETS proto-oncogene 2, transcription factor)
- F3 (coagulation factor III, tissue factor)
- FAM111A (FAM111 trypsin like peptidase A)
- FAM171A2 (family with sequence similarity 171 member A2)
- FRAS1 (Fraser extracellular matrix complex subunit 1)
- GABRE (gamma-aminobutyric acid type A receptor subunit epsilon)
- GLIS1 (GLIS family zinc finger 1)
- GLYCTK (glycerate kinase)
- GPC1 (glypican 1)
- GRB14 (growth factor receptor bound protein 14)
- H1-3 (H1.3 linker histone, cluster member)
- HAPLN1 (hyaluronan and proteoglycan link protein 1)
- HIGD1A (HIG1 hypoxia inducible domain family member 1A)
- HOPX (HOP homeobox)
- IGF1 (insulin like growth factor 1)
- IGF2BP1 (insulin like growth factor 2 mRNA binding protein 1)
- IGF2BP3 (insulin like growth factor 2 mRNA binding protein 3)
- IL17RE (interleukin 17 receptor E)
- IL6 (interleukin 6)
- ISM1 (isthmin 1)
- ITGA3 (integrin subunit alpha 3)
- KAZALD1 (Kazal type serine peptidase inhibitor domain 1)
- KCNAB1 (potassium voltage-gated channel subfamily A regulatory beta subunit 1)
- KLHL31 (kelch like family member 31)
- LARP6 (La ribonucleoprotein 6, translational regulator)
- LIN7A (lin-7 cell polarity scaffold A)
- LRFN4 (leucine rich repeat and fibronectin type III domain containing 4)
- LRRC4C (leucine rich repeat containing 4C)
- MAF (MAF bZIP transcription factor)
- MALT1 (MALT1 paracaspase)
- MICALL1 (MICAL like 1)
- MTUS1 (microtubule associated scaffold protein 1)
- MX1 (MX dynamin like GTPase 1)
- MX2 (MX dynamin like GTPase 2)
- MYH2 (myosin heavy chain 2)
- N4BP2 (NEDD4 binding protein 2)
- NCKAP5 (NCK associated protein 5)
- NHLH1 (nescient helix-loop-helix 1)
- OLFML1 (olfactomedin like 1)
- PABPN1 (poly(A) binding protein nuclear 1)
- PCDH9 (protocadherin 9)
- PCMTD2 (protein-L-isoaspartate (D-aspartate) O-methyltransferase domain containing 2)
- PDE3A (phosphodiesterase 3A)
- PLXDC2 (plexin domain containing 2)
- POSTN (periostin)
- RGS20 (regulator of G protein signaling 20)
- RNPEP (arginyl aminopeptidase)
- RUNX1T1 (RUNX1 partner transcriptional co-repressor 1)
- SCN3A (sodium voltage-gated channel alpha subunit 3)
- SCN9A (sodium voltage-gated channel alpha subunit 9)
- SCRN2 (secernin 2)
- SCUBE3 (signal peptide, CUB domain and EGF like domain containing 3)
- SDK1 (sidekick cell adhesion molecule 1)
- SFRP4 (secreted frizzled related protein 4)
- SIPA1L1 (signal induced proliferation associated 1 like 1)
- SLC7A2 (solute carrier family 7 member 2)
- SPOCD1 (SPOC domain containing 1)
- SRGN (serglycin)
- TAFA2 (TAFA chemokine like family member 2)
- TBC1D1 (TBC1 domain family member 1)
- TCF21 (transcription factor 21)
- TGFBR1 (transforming growth factor beta receptor 1)
- TMEM165 (transmembrane protein 165)
- TMEM168 (transmembrane protein 168)
- TMEM243 (transmembrane protein 243)
- TNFRSF10A (TNF receptor superfamily member 10a)
- TNFRSF10B (TNF receptor superfamily member 10b)
- TNFRSF10C (TNF receptor superfamily member 10c)
- TNFRSF10D (TNF receptor superfamily member 10d)
- TRIOBP (TRIO and F-actin binding protein)
- TSPAN1 (tetraspanin 1)
- TSPO (translocator protein)
- UTP20 (UTP20 small subunit processome component)
- ZNF704 (zinc finger protein 704)
- ZRANB2 (zinc finger RANBP2-type containing 2)

Set: PMC6308911-mmc1.xlsx-ENCODE IR IGH NGH-Unnamed 15 INSR
Study: PMC6308911
